Phoca fasciata: curated Gene Ontology annotations
Source: UniProt-GOA
Evidence codes: ISS sequence or structural similarity

mitochondrial inner membrane (cellular component, GO:0005743)
- MT-CYB (Cytochrome b): located in, ISS
- MT-ND4L (NADH-ubiquinone oxidoreductase chain 4L): located in, ISS

respiratory chain complex I (cellular component, GO:0045271)
- MT-ND4L: part of, ISS

NADH dehydrogenase (ubiquinone) activity (molecular function, GO:0008137)
- MT-ND4L: enables, ISS
